Organism: Gallus gallus
Source: Gene Ontology annotations
Aspect: biological process
Evidence codes: IEA electronic annotation

Genes annotated directly: involved in, IEA (4):
- LRP2 (LDL receptor related protein 2)
- CLU (clusterin)
- CHRD (chordin)
- SNX33 (sorting nexin 33)

GO term: protein import
The targeting and directed movement of proteins into a cell or organelle. Not all import involves an initial targeting event.
Identifier: GO:0017038
Synonyms: protein uptake
Parent terms: is a protein transport
